Organism: Mus musculus (genes given as human orthologs)
Source: Harmonizome dataset Allen Brain Atlas Adult Mouse Brain Tissue Gene Expression Profiles
Set type: tissue
Association: gene-tissue associations by differential expression of gene across tissues
Measurement: gene expression by in situ hybridization

High expression (218):
CHEK1, FRMPD2, ZBTB14, SYDE2, PBX1, METTL1, ANKRD65, TP73, SPINK1, NLRC5, TFAP2E, GPRASP1, BICDL2, ENO4, MEST, OR51A7, NT5C1B, SPATA9, NGFR, ECEL1, ESR1, MZT1, LMO1, GPC3, TTLL4,
PRPS1L1, P3H3, PDZRN4, GAL, CLEC4G, PIERCE2, MC4R, GRIK1, OXT, UBA1, TXNDC2, PUDP, LHX6, PGR, P2RX1, AR, COQ8B, RNF25, ACVRL1, ARHGAP4, NGB, NTS, OR9A2, PCDH8, APOA1,
THSD7B, VPS28, FGD6, TRIM55, ACO1, COMMD8, HESX1, ATXN1, CABYR, B3GNT8, SPCS2, TMEM190, NR2F2, HAPLN1, IDH1, RAB27B, SEMA3C, KTI12, MZF1, RFTN1, TRH, CENPH, XPO1, PUS7, USP11,
PCDH17, LECT2, NDFIP1, CMTR1, GPR62, GTSF1L, PARP8, GPATCH2, C10orf90, PDIA6, IL4I1, OPRK1, RXFP3, PIGY, AMACR, LINS1, NR2C1, TEX22, BLCAP, FABP1, PODXL2, TMEM183A, BOLL, TBC1D16, DERL2,
PEX7, PRPF6, ACTRT2, POLA1, ZNF483, S100PBP, GNAI3, NUP88, ZSCAN20, RPS21, DOP1A, GUCA2A, GPR87, CAV3, AVP, INS, BCAP29, CD99L2, GPR101, GALNTL6, IFIT1B, TBCK, ORMDL3, EXOSC7, RAB4B,
PPM1M, NENF, RPS15, AHCY, TMEM179, PHOSPHO2, GNRH1, WSB1, ARHGAP27, KCNK16, VAV1, PGD, TP53BP1, GPR22, FSTL5, HEATR1, AGPAT1, EPM2AIP1, CPLANE1, SLC5A8, GAD2, ERP29, PEG10, TMEM86A, MTTP,
CD8B, TBL3, RESP18, BPIFA1, VAT1, N4BP1, STARD3NL, RPN2, RBBP6, RPL3L, COL4A4, HSD3B1, FGF14, SCARA5, LMBR1, EFNA5, ADAMTS18, MINAR2, AAMP, PRPF19, PCDH11X, PRELID1, MARCHF7, CBX7, CADM1,
ITIH3, SIGIRR, RNF213, CD247, CIB2, AP4M1, STRIP1, PRMT1, SEC61A2, ZNF444, FHL1, EXOC3, GTF2H2, PEBP4, GSTP1, SCARB2, CALCR, TPO, GOLGA5, PDIA2, ARVCF, KDM5A, KPRP, NME3, TRAT1,
RPS3, TMEM161B, TXNDC5, ZFP57, GNL3L, GABRG1, IGBP1, RPL10, PCYOX1, HAP1, SMARCA4, CYP24A1, ASCL1, PDIK1L, SHISA2, NRG4, PAK3, GNAI2

Low expression (356):
MCM2, RWDD4, PLXDC1, SCRT2, TBC1D12, OSTN, OR51T1, CDK5RAP2, NOX1, LIPF, FBXW8, KRT73, CXorf65, HPGD, MUCL3, DIPK1C, STK3, TEX30, CD164L2, NUP133, TIGD5, TG, IRAG2, FARP1, GLT8D2,
CBLN3, WDR64, NADK2, ELP4, KCNJ3, CYP2R1, PRX, NUAK2, BHLHE23, ACTL6A, SMC2, LOC101928761, GPRC6A, SPATA4, TOMM22, MTHFD2L, KYAT3, PATJ, KIF20A, RAPGEF6, UCP3, RAB34, CD177, HILPDA, DIO2,
UNC93A, INHBB, MYLK3, ACP3, CACNA1S, LAMC2, KANSL1L, KIF1C, DESI2, CHCT1, RPS6KA3, NRN1L, PRKCA, UBL4A, GNA12, PCDHGB1, NOTCH1, ZFP62, CEP57, AMZ1, STOML3, MED24, CDC37, QRICH2, PLAA,
LARGE2, ZFP2, FXYD3, MON1A, CEP72, VIPR1, VPS13A, RWDD1, IFT122, PGBDF, SCUBE3, SCGB3A1, SUN3, OR3A3, RIPOR3, LYPD5, HUS1B, ERF, ABCB8, KRT36, RBFA, NFYA, OTOP2, ZFC3H1, QTMAN,
MATN3, PTK7, DUOX1, HAS2, NIM1K, ARAP2, GTF2E1, CHRD, FCER1A, ZNF180, MAN2A1, AKR1C3, ZNF780B, PRCP, HDAC9, TNKS2, NOL10, FOXI1, AP1G2, MCTS1, HAS3, IPO11, BBS1, PPFIA1, OTOP1,
TLL1, LMOD2, MYBPHL, TLR7, NMRK2, POLE4, ZNF559-ZNF177, SCRN3, GK5, PSD4, P3H2, DUSP13B, FOXK2, SV2B, ST3GAL6, STARD10, MBD1, SHISA4, USF3, TENT5D, POLR1C, WWP1, HDAC1, LGALS3, DNAI2,
CAPN1, CRY1, PRKAA2, RBMX, MED20, CENPP, VAX2, NAT8B, PLS1, KATNB1, SIAH2, MARCHF9, OR10C1, GTPBP1, NPHP4, SKP2, INPP4A, NLRP4, TMEM216, OTUD4, LRBA, GPR4, KAZALD1, RAB3IP, RGS6,
SNAP23, MKKS, STAG1, FRAT2, OCA2, GFOD1, DKC1, SLC75A1, CEP43, NUP210L, ARHGEF28, STRBP, ENO1, ELL2, HOXC5, TEKT5, SGMS2, TRIM65, KLHL27, ZMAT3, AHDC1, RHOH, HMGCL, LARP6, SLC34A3,
PRRG1, TPX2, TTLL7, RPP14, METTL21C, TCF19, S100A13, TMEM170A, CSTA, DAB2, ATG9A, ZBTB16, SLC22A16, NDUFA3, TBC1D2B, RAB3D, GTPBP3, DLGAP3, NPNT, SUDS3, SPRED2, PLPPR1, ARL8B, ARFIP1, PIGG,
EXTL1, HEXA, TEX26, SCNN1B, CPD, BTBD8, TECRL, UEVLD, ZRANB3, KDM7A, DDX4, TAF2, IGF1R, PTPN3, TSPAN12, TMTC3, NAALADL2, BIN3, CCDC43, MARK1, NDUFA1, KLHDC7A, BRSK2, GNB5, TRAK1,
FBXW5, EPG5, HECW1, GRAMD1B, BLZF1, DDX49, LRIG2, TNMD, TCF12, PUS7L, ADAM18, WRN, GEMIN6, WDR54, CPB1, RIIAD1, ZNF665, KCNQ2, MYB, DHX37, TXLNA, PFKFB1, TMEM263, METTL13, KSR1,
DIO1, DTD2, C4orf50, PAPLN, RBM41, PPIL4, LRP4, ACADM, THEM4, GPCPD1, C9orf40, CACNB4, OSGEPL1, TRIM71, TBC1D32, WRAP53, PCDHGB2, FTH1, NPAS3, TTC28, KRT77, ADCY1, EFR3A, ANKS1A, EPC2,
FRRS1L, RPGRIP1, MTPAP, SSNA1, CRIPT, INTS6L, DNAH14, COXFA4L2, RNF112, PTPN14, HOXD1, KDM4C, EIF1AY, TDRD9, SH2D4A, ATP4A, STON2, TMEM232, TRAPPC6A, PAIP1, PSMC3, CRISP1, CFAP58, SNF8, ZNF638,
NTNG2, ABHD17A, SORT1, LSMEM1, VWA5B1, DMXL1, CLGN, LRRFIP1, RGS13, CDS1, AFF1, COQ3, DAPK3, SHMT2, MYADML2, RASAL2, ZBTB42, DCAF6, TMEM139, C11orf87, CBX8, COX20, UBE2G1, RASSF6, CCDC186,
RTP2, RAP1B, TAF1B, PRSS36, ZDHHC24, SAMM50

Gene set: mantle zone of PO1
